GO term: HSP90-CDC37 chaperone complex
Species: Sus scrofa
Database: Gene Ontology annotations
Description: A protein kinase chaperone complex required for the proper folding, maturation and stabilization of target proteins (mostly signaling protein kinases, some steroid hormone receptors), usually during or immediately after completion of translation. The highly conserved, phosphorylated CDC37-Ser13 (vertebrates) or cdc37-Ser14 (yeast) is essential for complex assembly and target protein binding. CDC37-Ser13 (Ser14) is phosphorylated by Casein kinase II (CK2), which in turn is a target of CDC37 creating a positive feedback loop. Complex binding also prevents rapid ubiquitin-dependent proteosomal degradation of target proteins.
Identifier: GO:1990565
Parent terms: is a protein folding chaperone complex; part of cytoplasm
Aspect: cellular component
Evidence codes: IBA biological aspect of ancestor; IEA electronic annotation

Genes annotated directly (1):
- CDC37 (cell division cycle 37, HSP90 cochaperone): part of, IBA; IEA
